regulation of artery smooth muscle contraction
Mus musculus, Gene Ontology annotations

Any process that modulates the frequency, rate or extent of artery smooth muscle contraction.

Identifier: GO:1905654
Parent terms: is a regulation of vascular associated smooth muscle contraction
Regulates: regulates artery smooth muscle contraction
Aspect: biological process
Evidence codes: IMP mutant phenotype

Genes annotated directly (1):
- Calhm5 (calcium homeostasis modulator family member 5): involved in, IMP PMID:41894331
